Crotonoyl-CoA
Homo sapiens, Harmonizome dataset HMDB Metabolites of Enzymes

The (E)-isomer of but-2-enoyl-CoA. (Chemical Entities of Biological Interest Ontology, CHEBI_15473)

Link: http://www.hmdb.ca/metabolites/HMDB02009
Set type: metabolite
Association: protein-metabolite associations by manual literature curation
Measurement: association by literature curation

Genes (103):
- AASDH (aminoadipate-semialdehyde dehydrogenase)
- ACAA1 (acetyl-CoA acyltransferase 1)
- ACAA2 (acetyl-CoA acyltransferase 2)
- ACAD10 (acyl-CoA dehydrogenase family member 10)
- ACAD11 (acyl-CoA dehydrogenase family member 11)
- ACAD8 (acyl-CoA dehydrogenase family member 8)
- ACAD9 (acyl-CoA dehydrogenase family member 9)
- ACADL (acyl-CoA dehydrogenase long chain)
- ACADM (acyl-CoA dehydrogenase medium chain)
- ACADS (acyl-CoA dehydrogenase short chain)
- ACADSB (acyl-CoA dehydrogenase short/branched chain)
- ACADVL (acyl-CoA dehydrogenase very long chain)
- ACBD3 (acyl-CoA binding domain containing 3)
- ACBD4 (acyl-CoA binding domain containing 4)
- ACBD5 (acyl-CoA binding domain containing 5)
- ACBD6 (acyl-CoA binding domain containing 6)
- ACBD7 (acyl-CoA binding domain containing 7)
- ACOT1 (acyl-CoA thioesterase 1)
- ACOT11 (acyl-CoA thioesterase 11)
- ACOT2 (acyl-CoA thioesterase 2)
- ACOT4 (acyl-CoA thioesterase 4)
- ACOT7 (acyl-CoA thioesterase 7)
- ACOT8 (acyl-CoA thioesterase 8)
- ACOT9 (acyl-CoA thioesterase 9)
- ACOX1 (acyl-CoA oxidase 1)
- ACOX2 (acyl-CoA oxidase 2)
- ACOX3 (acyl-CoA oxidase 3, pristanoyl)
- ACOXL (acyl-CoA oxidase like)
- ACSBG1 (acyl-CoA synthetase bubblegum family member 1)
- ACSBG2 (acyl-CoA synthetase bubblegum family member 2)
- ACSF2 (acyl-CoA synthetase family member 2)
- ACSF3 (acyl-CoA synthetase family member 3)
- ACSL1 (acyl-CoA synthetase long chain family member 1)
- ACSL3 (acyl-CoA synthetase long chain family member 3)
- ACSL4 (acyl-CoA synthetase long chain family member 4)
- ACSL5 (acyl-CoA synthetase long chain family member 5)
- ACSL6 (acyl-CoA synthetase long chain family member 6)
- ACSM1 (acyl-CoA synthetase medium chain family member 1)
- ACSM2A (acyl-CoA synthetase medium chain family member 2A)
- ACSM2B (acyl-CoA synthetase medium chain family member 2B)
- ACSM3 (acyl-CoA synthetase medium chain family member 3)
- ACSM4 (acyl-CoA synthetase medium chain family member 4)
- ACSM5 (acyl-CoA synthetase medium chain family member 5)
- ACSM6 (acyl-CoA synthetase medium chain family member 6)
- AGPAT1 (1-acylglycerol-3-phosphate O-acyltransferase 1)
- AGPAT2 (1-acylglycerol-3-phosphate O-acyltransferase 2)
- AGPAT3 (1-acylglycerol-3-phosphate O-acyltransferase 3)
- AGPAT4 (1-acylglycerol-3-phosphate O-acyltransferase 4)
- AGPAT5 (1-acylglycerol-3-phosphate O-acyltransferase 5)
- ALDH6A1 (aldehyde dehydrogenase 6 family member A1)
- AWAT1 (acyl-CoA wax alcohol acyltransferase 1)
- AWAT2 (acyl-CoA wax alcohol acyltransferase 2)
- BAAT (bile acid-CoA:amino acid N-acyltransferase)
- BCKDHA (branched chain keto acid dehydrogenase E1 subunit alpha)
- BCKDHB (branched chain keto acid dehydrogenase E1 subunit beta)
- BRD1 (bromodomain containing 1)
- DBI (diazepam binding inhibitor, acyl-CoA binding protein)
- DBT (dihydrolipoamide branched chain transacylase E2)
- DGAT1 (diacylglycerol O-acyltransferase 1)
- DGAT2 (diacylglycerol O-acyltransferase 2)
- DGAT2L6 (diacylglycerol O-acyltransferase 2 like 6)
- ECHS1 (enoyl-CoA hydratase, short chain 1)
- ECI2 (enoyl-CoA delta isomerase 2)
- EHHADH (enoyl-CoA hydratase and 3-hydroxyacyl CoA dehydrogenase)
- FABP2 (fatty acid binding protein 2)
- FABP3 (fatty acid binding protein 3)
- FAR1 (fatty acyl-CoA reductase 1)
- FAR2 (fatty acyl-CoA reductase 2)
- GCDH (glutaryl-CoA dehydrogenase)
- GLYAT (glycine-N-acyltransferase)
- GLYATL1 (glycine-N-acyltransferase like 1)
- GLYATL2 (glycine-N-acyltransferase like 2)
- GNPAT (glyceronephosphate O-acyltransferase)
- GPAM (glycerol-3-phosphate acyltransferase, mitochondrial)
- GPAT2 (glycerol-3-phosphate acyltransferase 2, mitochondrial)
- GPAT3 (glycerol-3-phosphate acyltransferase 3)
- GPAT4 (glycerol-3-phosphate acyltransferase 4)
- HADHA (hydroxyacyl-CoA dehydrogenase trifunctional multienzyme complex subunit alpha)
- HADHB (hydroxyacyl-CoA dehydrogenase trifunctional multienzyme complex subunit beta)
- IVD (isovaleryl-CoA dehydrogenase)
- LCLAT1 (lysocardiolipin acyltransferase 1)
- LIPC (lipase C, hepatic type)
- LPCAT1 (lysophosphatidylcholine acyltransferase 1)
- LPCAT3 (lysophosphatidylcholine acyltransferase 3)
- LPCAT4 (lysophosphatidylcholine acyltransferase 4)
- MECR (mitochondrial trans-2-enoyl-CoA reductase)
- MOGAT1 (monoacylglycerol O-acyltransferase 1)
- MOGAT2 (monoacylglycerol O-acyltransferase 2)
- MOGAT3 (monoacylglycerol O-acyltransferase 3)
- NUDT7 (nudix hydrolase 7)
- PECR (peroxisomal trans-2-enoyl-CoA reductase)
- PPARA (peroxisome proliferator activated receptor alpha)
- PPARD (peroxisome proliferator activated receptor delta)
- PPARG (peroxisome proliferator activated receptor gamma)
- SCD (stearoyl-CoA desaturase)
- SLC27A1 (solute carrier family 27 member 1)
- SLC27A2 (solute carrier family 27 member 2)
- SLC27A3 (solute carrier family 27 member 3)
- SLC27A4 (solute carrier family 27 member 4)
- SLC27A5 (solute carrier family 27 member 5)
- SOAT1 (sterol O-acyltransferase 1)
- SOAT2 (sterol O-acyltransferase 2)
- TRMO (tRNA methyltransferase O)
